MAPT-AS1
Homo sapiens, Enrichr library lncHUB lncRNA Co-Expression

Set type: genes whose expression correlates most with the named gene across public RNA-seq samples
Resource: https://amp.pharm.mssm.edu/lnchub/

Genes (100):
ADAM22 ADCY2 ADGRB3 ADGRL3 ALDOC AMER2 APC2 ASTN1 ATCAY ATP6V1G2 BCAN CACNG7 CADM2 CDH10 CDH20 CLASP2 CLIP3 CRB1 CRMP1 CTNND2 DCLK2 DENND5A DISP3 DNAJC18 DNER
DSCAM DSCAML1 ELAVL3 FAM168A FAM181B FMN2 FRMPD3 FXYD6 GALNT13 GNAO1 GPM6A GPM6B GRIA3 GRIA4 GRID2 GRIK2 GRIK4 KCNJ10 KIF1B LASP1NB LHFPL4 LRRC4C LRRTM2 LRRTM3 LSAMP
MAP2 MAPT MTCL3 MTSS2 NAP1L3 NCAM1 NIM1K NLGN2 NOVA1 NOVA2 NRXN1 NRXN2 OLIG1 OLIG2 OPHN1 PCDHGA1 PCDHGA10 PCDHGA2 PCDHGA3 PCDHGA4 PCDHGA5 PCDHGA8 PCDHGB1 PCDHGB4 PCDHGB5
PCDHGC4 PCDHGC5 PEA15 PHYHIPL QKI RAP2A RFTN2 RND2 RTN1 RUFY3 SALL2 SCD5 SCG3 SCN3A SEPTIN3 SHISA7 SMIM45 SMOC1 SOX8 SYT11 TCF12 THRA TMOD2 TRIM9 ZDHHC22
